cAMP-dependent protein kinase inhibitor activity
Bos taurus, Gene Ontology annotations

Binds to and stops, prevents or reduces the activity of a cAMP-dependent protein kinase.

Identifier: GO:0004862
Parent terms: is a cAMP-dependent protein kinase regulator activity; is a protein serine/threonine kinase inhibitor activity
Aspect: molecular function
Evidence codes: IBA biological aspect of ancestor; IEA electronic annotation; ISS sequence or structural similarity

Genes annotated directly (9):
- PKIA (cAMP-dependent protein kinase inhibitor alpha): enables, IEA; IBA
- PKIB (cAMP-dependent protein kinase inhibitor beta): enables, IEA
- PKIG (cAMP-dependent protein kinase inhibitor gamma): enables, IEA; IBA
- PRKAG2 (protein kinase AMP-activated non-catalytic subunit gamma 2): enables, IEA
- PRKAR1A (protein kinase cAMP-dependent type I regulatory subunit alpha): enables, IBA; IEA
- PRKAR1B (protein kinase cAMP-dependent type I regulatory subunit beta): enables, IEA
- PRKAR2A (protein kinase cAMP-dependent type II regulatory subunit alpha): enables, IEA; IBA
- PRKAR2B (protein kinase cAMP-dependent type II regulatory subunit beta): enables, IBA; IEA
- RAB13 (RAB13, member RAS oncogene family): enables, IEA; ISS
